# trichothiodystrophy 1, photosensitive

Organism: Homo sapiens
Source: GenCC gene-disease validity submissions

Genes (2):
- ERCC2 (ERCC excision repair 2, TFIIH core complex helicase subunit): strong (autosomal recessive, Genomics England PanelApp); definitive (autosomal recessive, Illumina) PMID:7920640 PMID:8571952; strong (autosomal recessive, Labcorp Genetics (formerly Invitae)) PMID:9426063 PMID:9651581; definitive (autosomal recessive, G2P) PMID:7585650 PMID:7849702
- ERCC3 (ERCC excision repair 3, TFIIH core complex helicase subunit): strong (autosomal recessive, Genomics England PanelApp)

Identifier: MONDO:0011125
